microRNA set: P05917 Opioid proopiomelanocortin pathway
Species: Homo sapiens
Database: miEAA, miRWalk Pathways mature

microRNAs (4):
- hsa-let-7b-5p
- hsa-miR-124-3p
- hsa-miR-34a-5p
- hsa-miR-98-5p
